MP_THIN_MYOMETRIUM
Mus musculus, MSigDB 2026.2.Mm, Mammalian Phenotype Ontology

reduced thickness of the smooth muscle coat of the uterus, which forms the main mass of the organ and surrounds and supports the endometrium

Exact source: MP:0008257

Members (10):
Npr2 Meox2 Cyp19a1 Fancl Pax8 Npc1 Wnt7a Lhcgr Tcf23 Kpna1
